GO term: protein import into the intermembrane space via the disulfide relay system
Species: Canis lupus familiaris
Database: Gene Ontology annotations
Description: The import of small cysteine-containing proteins from the cytosol across the outer mitochondrial membrane via the TOM complex driven by oxidative folding.
Identifier: GO:0160203
Synonyms: MIA pathway; mitochondrial disulfide relay system; mitochondrial intermembrane space assembly pathway
Parent terms: is a protein import into mitochondrial intermembrane space
Aspect: biological process
Evidence codes: IBA biological aspect of ancestor; IEA electronic annotation

Genes annotated directly (1):
- AIFM1 (apoptosis inducing factor mitochondria associated 1): involved in, IBA; IEA
